Organism: Canis lupus familiaris
Source: Gene Ontology annotations
Aspect: biological process
Evidence codes: IEA electronic annotation

Genes annotated directly: involved in, IEA (5):
PSEN1, IFNG, C1QA, ZFP91, C5AR1

GO term: astrocyte activation
A change in morphology and behavior of an astrocyte resulting from exposure to a cytokine, chemokine, cellular ligand, or soluble factor.
Identifier: GO:0048143
Parent terms: is a glial cell activation; part of astrocyte development
Child terms with annotated genes: astrocyte activation involved in immune response (1)
